Organism: Homo sapiens
Source: Harmonizome dataset GeneRIF Biological Term Annotations
Set type: biological term
Association: gene-biological term associations from literature-supported statements describing functions of genes
Measurement: association by literature curation

Genes (282):
GPC5 IGF2 MAFB MAPK7 HTR3B CAPN10 IL4 DRD4 AZGP1 IRF7 MUC5B IL4R HNRNPA2B1 HGF P2RX7 FCGR2A IL15 CHRNB2 NR3C1 IREB2 IL18 BRCA1 RELA BAX MTRR
CETP CHRNB4 IL17A IL1RN ERCC2 MET KRAS PAPPA CX3CR1 NAT2 CGB3 ERBB2 CYBA TF LTB4R FGB FSHR RARB DLG4 GPX1 ALOX5AP BPI FOXP3 TNFRSF11A UCHL1
CD14 KLRK1 GSTA1 ADRB2 NR1I2 SFTPB CHRNA2 ANKK1 DDC B3GAT1 PDGFRB IGF1 MBL2 CHRFAM7A TRPV1 SERPINE1 CXCL10 BRAF CRP TRPA1 ADIPOQ MLH1 SLC6A3 MPO CSF3
CDKN2A SLC6A4 STK11 CHIT1 SPP1 TNFRSF11B KNL1 CAMP TREM1 CYP17A1 MIR21 LPL TP73 MIR199A1 FOXO3 MUC5AC AHR BLVRA MAPK1 CAT CHRNA6 CXCL8 RAP1A AGER CRHBP
CYP2A13 BCL2L1 IL13 CHAT DRD3 SOD2 EGF BRCA2 ADAM33 CXCR3 COMT IGFBP3 HIF1A CYP1A2 CHI3L1 PRKCA CYP19A1 SRXN1 UGT2B10 DEFB4A NQO1 PON1 NFKB1 HPRT1 BIRC5
ANKS1B UGT1A7 NPPB PLAUR CHRNA5 ADRA2A LBP ESR2 MMP9 MMP2 TPH1 TIMP2 HSPB1 CYP2E1 MAOA IRS1 TP53 SFRP2 RASSF1 IFNGR1 ABCG5 MMP8 HLA-G EDN1 PDE4A
HTR2A CBS ICAM1 XRCC3 EGFR TTC12 GSTM2 MMP3 MGMT MMP1 FAM13A APOE IL10 DNMT1 TNFSF11 PRKDC FTMT HTR1A P2RY12 CRYGD MDM2 GSTM1 L1TD1 DRD2 CYP2A6
LEPR PTGS1 HP PPARG TTF1 ATF4 MIR181A1 TLR9 CCND1 MTHFR GSTP1 CXCR1 VASP BDNF CREB1 NR4A2 HMOX1 XPC IL2 ATP4A MKI67 MIR149 MAOB CHRNB3 ACE
ALK TIMP1 TLR2 SUV39H2 CDKN1A NR1H3 ERCC1 SLC18A2 OGG1 PLA2G7 MIR199A2 CYP1B1 CRYAB CD36 TERT GALR1 SULT1A1 PPIA BCL2 MAGEA4 GHRL NFE2L2 SOD3 APEX1 P4HA1
MERTK RORC DBH SIRT1 IGHMBP2 PTAFR NOS3 CHRNA3 ADM MIR605 CYP3A5 AKR1B10 GSTO2 PIK3CG IFNGR2 JAK2 GSTT1 CHRNA4 ERCC5 SYTL1 C3 GABARAP OPRM1 TLR5 UGT2B17
ATG16L1 CLCA1 CD40LG TNF XRCC1 SERPINE2 ABCG8 PRSS1 HCRT PIGR MMP12 CYP1A1 IL6 PTGS2 TLR4 IL13RA1 TGFB1 KDR CDH1 NAT1 PADI4 FLT1 SFTPD PGF VDR
ATM MAPK3 AIMP1 IFNG TLR3 SERPINA1 ADH1B

Gene list: smokers
